Organism: Mus musculus (genes given as human orthologs)
Source: Harmonizome dataset Allen Brain Atlas Adult Mouse Brain Tissue Gene Expression Profiles
Set type: tissue
Association: gene-tissue associations by differential expression of gene across tissues
Measurement: gene expression by in situ hybridization

High expression (727):
GJD3, C14orf93, MED11, PCDHGA6, TSLIG2, PEX2, SLC46A3, FANCC, TSPO2, ADORA3, OR5J2, RRH, IPO11, LRIG3, RSBN1, CHGB, UGT1A4, NIM1K, NAE1, APOH, C6orf118, XAF1, SOCS4, IHH, MYF6,
SLC38A11, PARP12, CERS2, SPIDR, CD84, ZBTB12, TAF3, GYPC, FBXW5, NOX4, RHOBTB1, MFNG, BMPR1A, FITM1, TRAM1, RAD54B, ECM1, IFTAP, AHRR, MRM2, POF1B, MMP28, C2CD3, CD14, USP18,
CWF19L2, TTC21B, ANKRD16, UNKL, EMILIN1, UTP11, C11orf86, UPK1A, BEGAIN, LYPD5, SERPINE1, OR13D1, PLAT, EIF4A2, ZFYVE26, ZDHHC16, VTN, KIF4A, TESPA1, MAGEA10, INKA1, AQP2, CDK1, CD177, WASHC3,
GJA5, OR1B1, ICAM2, IL18R1, UBE2C, TPST1, GBP4, NUP42, SLC67A2, STYK1, LDLRAD3, ARHGEF39, INVS, SLC34A3, ITFG1, VEGFA, TRAM1L1, ARK2N, SP110, CDC25A, ANPEP, TRMT44, MOCOS, CSAD, ARL9,
NID1, ANKK1, LRCOL1, ZC3H12C, MRC2, UBD, C15orf40, OPN1SW, WDR11, SP6, LRIF1, SERTAD3, KLF15, S100A3, UPP1, CFB, PCID2, SPATA46, DRAXIN, TOGARAM1, TPRG1L, RPS19, GCM1, UFM1, EGFL8,
LSM2, ITIH4, KCNK15, OLFML3, JHY, BTBD6, GATA4, PTHLH, YOD1, MED1, CCN1, JMJD6, AWAT2, SUGT1, TUBGCP4, TSEN2, SBK3, ANXA1, RNF216, PIGN, MYH3, MYDGF, ANTXR2, ZNF354C, TRABD,
ENPEP, ZMAT1, IRX3, SLC43A1, VSIG10L, PCDHGB5, NFE2L3, H2BC18, KRT79, GRK6, NCBP3, LYZL1, DCAF17, FLI1, PHPT1, ZFP36, SAMD4A, NDUFS6, RALGAPA2, SERPINB13, IREB2, STX19, TRIM60, DLST, FHIP2A,
VWDE, PFDN4, CD53, MTA3, CNKSR1, SLC6A20, CHAC2, DENND1B, GASK1B, OR1M1, SEH1L, EIF4A1, TXK, LRRC19, GOLPH3L, CEP15, IFI16, NEK4, CTSE, MEGF6, SEPTIN14, PFN4, MRNIP, TOP1MT, SLC13A1,
SYCP1, FPGS, MGAT3, RBM8A, SRGAP1, APLN, TMEM82, PTPRE, ZFP82, CFAP119, HORMAD1, FRAT2, PTPN6, ZNF454, KIAA0825, HPDL, PKMYT1, NOP53, POM121L2, FBLN5, RBM3, ITPK1, ZMIZ1, UBAP1, PHTF1,
C16orf90, UBL4B, CST6, PARP14, ARSK, KCNQ4, LY6G5C, PNN, CTR9, CCSER2, MARCHF3, SNX4, ICOS, SLC25A53, LPO, TMEM267, SPDEF, KCNK5, ZNF397, CBLC, PROS1, PCGF3, TMEM174, SHARPIN, SAT1,
NUFIP2, RASIP1, ATF7IP2, FDX1, TEX36, FGFBP3, GATA3, GPAT4, GPAA1, NOL6, NR6A1, FAM167B, MMS22L, RUFY2, CLEC4M, TLX1, IL10RA, DDX42, IL33R, TTPA, CCN5, RPS6, SCN3A, FAM120A, CNBD2,
AIFM1, TEP1, UBXN2A, CENPI, GSTCD, TPRA1, CRYBB1, OR2T1, CENATAC, RTBDN, IL1RN, KMT2B, TSPAN8, PHLDB1, ANXA2, FTO, RPS20, COL1A2, MNAT1, RHBDL2, TEN1, TEX13A, NAA10, ZNF202, S100A1,
SCX, OSR1, BRICD5, MCOLN2, USH2A, CENPU, HSF5, SYT4, ASPRV1, ZNF212, PRDX4, RMP64, RBM48, SNRNP25, CALCB, TMEM101, MYO1C, DEPDC1B, MUM1, UNC45B, ACHE, GLI2, MAP7D3, HPSE, KCNMB3,
MMP19, CCDC120, ALDH7A1, GLP2R, ENAM, FOXR2, ZNF35, C6orf120, RSPO4, HOXD8, BARX1, EFNA2, RNF212, LYG1, ERICH6B, C6orf141, OPTC, CES4A, GJB6, GPR119, ZMYM1, NOTCH2, B4GALT2, NHLRC2, ASTL,
AAMDC, CAVIN3, XRCC4, ANKRD23, MTUS2, COL4A6, MAJIN, TMEM151B, ETAA1, DMAP1, PLIN2, ITM2A, ACTL9, HCN1, HEPH, ITIH2, DECR1, IGFBP3, ZDHHC11, MGP, KIF27, MRPL1, METTL16, ANKRD26, LRRC61,
GSTM5, LRTM1, LRRC20, LBH, AP5B1, LRP2BP, SOX18, CSHL1, RPE65, ADAD1, GIGYF2, BEST1, APOOL, ANGPTL3, LONP2, KEL, NUDT2, TERF2IP, GRXCR1, OR13J1, ACOXL, MECP2, WRAP73, LPIN3, MCOLN3,
COPS7B, MYL9, TSC1, SASH3, SF3B4, TOR1B, PPP1R14A, VCL, TRAPPC6A, SLAIN2, ATP1B3, CATSPERD, FAAP24, CDCP1, SDR16C5, NAT8, PREPL, TCAF2, SDHA, SVEP1, RINT1, SRPX, TRIM6-TRIM34, C1orf162, P2RX3,
CNTN5, EFCAB9, NEURL3, LILRA5, ACBD6, AEBP1, HOXC9, TRNAU1AP, AHNAK, BCL2L15, SLC12A2, GGH, GCGR, SERPINB12, CCL20, NR1H4, MRPL44, PROX2, MAD2L1BP, NHLRC3, ANAPC11, AIRIM, DSE, RAB10, FRRS1,
UGT2A3, CD55, RPS4Y1, SLC39A4, ARID4A, ARPC5L, BTBD16, IGSF3, RPL7A, PAX7, FGF16, PLAG1, LEMD2, SLC16A11, TTN, RNF24, DYRK1A, BOLL, DNAJC18, SSTR3, TNFRSF1A, FOXP3, MAB21L2, RPP25, USP42,
THOC1, RGS7, SPCS1, DNAH7, CD300A, FBN1, GXYLT1, CERS4, TADA1, RALGDS, LXN, RPP40, NOL12, H2AJ, PABPC4L, TKFC, SUPT5H, FLYWCH2, PGK2, NUP35, C12orf71, LOXL4, ATXN2, COL6A2, CARNS1,
ACER2, RUFY1, PODN, PCDHA6, CD37, HUS1, IMP4, RBM46, IL1R2, PALM3, MUC6, ADGRE5, LRIG2, NME7, IBTK, OAS2, ATM, JMY, ELOVL1, MPPED2, NINJ2, ANKAR, NARF, RETSAT, PEG3,
FER1L5, OR5I1, SETD1A, TNNI2, WDR27, RILP, UGT1A1, KLF8, ARAF, SEC14L3, PDCD2L, GAS2, SLC38A9, COL1A1, SBF1, TEAD2, CHST9, TMEM242, OSER1, TNFRSF13B, CCR1, TMEM240, AOC2, PYCR3, RESP18,
ZIC5, OR2AG1, BTC, MYO1D, RANBP3, NCAPH, ZNRF2, PLEKHG6, FABP4, NKAIN1, BST1, GPR68, THRAP3, TMEM87B, DCTPP1, UBAC1, RP1, PHF10, PTGER2, BAX, CHD4, RGCC, TIPRL, IRGM, HMGCS2,
KLHDC7A, CRYBG3, ACACA, IKZF2, C19orf38, NSUN4, MYOC, ATP1A2, KIAA1614, CRISPLD1, TMX4, ACSM5, MRI1, FNBP4, SERPINB7, PHF12, EXPH5, TSSK2, PIK3R6, SRPRA, F13B, WAC, EFEMP1, PLA2G4E, AMOTL2,
MBD5, RING1, DTNB, GALK1, GK, IQUB, KCTD11, MEF2A, ATPSCKMT, COMMD7, RNF151, COLEC12, POFUT4, PLEKHH2, NMNAT1, DDR2, NXPE2, ZFYVE1, TCF7L1, HDDC3, PRR5L, RPL21, FAP, VSIG8, CA7,
CFAP184, ABRAXAS1, KMT2C, GSN, EIF3L, DMAC2, SERPIND1, ICMT, TLE3, DESI1, FCMR, LZIC, SAMHD1, POU4F2, ATP2C1, TRPM8, ZFP41, KCNN4, SGK2, LIMA1, CHRNA7, BCHE, TJP2, NKAIN4, GFOD2,
BGN, CDC14B, SLC27A2, FXYD3, ZGPAT, COL18A1, MEGF11, CCDC159, ZNF551, GFI1, RNASEH2B, GINS3, SMC4, CXCR5, SLC44A1, ADAMTSL5, ROM1, AOAH, SPPL3, PTH2R, FGR, CYTH4, CUTC, RAD9B, LRRC8E,
HAUS3, AKAP3, NGDN, SLC9A1, FOXD1, NOXRED1, FAF1, MASP2, ANKRD42, GATAD2A, PTGER4, BCAR3, ALS2CL, KLRG2, TGFBRAP1, FAM234A, SCAMP1, PCDH10, GIMAP6, RPS18, RPL24, STX18, RPL6, NFAT5, AK1,
SLC22A14, PRSS58, CITED1, HOXD4, TINAGL1, GPAM, TRAF3IP3, NFASC, CTNNAL1, CUL2, ATP9A, MBD3L1, RARG, SMG7, EDNRA, SDHAF3, CYP20A1, CAVIN1, KMO, LRRC1, FGF19, PCED1A, ATP1A4, C5orf46, SARNP,
SOS1, CYSRT1

Low expression (678):
LYPD4 RIN3 MARCO ETFDH RFX3 GRHL2 IL2RA INHBA SPRY4 GLT6D1 HDAC10 CFAP251 GALNT16 SLC24A4 CCL13 ADAMTS15 ADAMTS6 F13A1 CD300LG PTPN1 GABPA ZPBP GUCY1B1 SYDE2 PIK3CG
P2RY1 PDE8A RPL30 NRG3 ENTPD5 CNTLN FMNL3 RNF186 PHF6 TWIST2 TSSK4 IFT22 CAPSL CFAP299 CXCL2 QRFP MAP9 LIG4 NFE2L2 CABLES1 NPC1L1 TRPM5 WBP2NL RASA2 ADAMTS17
SLC23A3 KIF18A ZW10 COQ8B ADGRF5 SIPA1L3 PILRB MOB3A TMPRSS7 OR9Q1 ATF1 GPKOW OIT3 TBC1D32 PLXNA2 TOR2A PEAK1 PCGF5 MORN1 SPATA13 FST LRP2 TLE2 RAB20 C20orf96
FRMPD4 VRTN CCDC180 ANKRD39 ZNF579 COP1 EIF2S1 POPDC1 TRPM1 MRPL50 ZC2HC1B CEP55 KDM4D CCER1 SLC28A1 CRMP1 CETN3 ART5 BPIFB1 PRAP1 HSD17B14 TMEM121 TUBGCP6 MSGN1 PRRX1
ATRIP FAM76A HMGXB3 PXYLP1 POLQ ATG7 PJA2 ASPM PAK1IP1 AARSD1 AMBP DUSP14 LHFPL1 NDUFA7 TADA2B PYCR2 SLC22A23 FAM170A SEBOX NDUFB10 TMEM237 SMIM23 FOXJ3 PHOX2A HS2ST1
R3HDM1 GPRIN2 FLRT1 DNAJB7 NR5A1 R3HDM4 COX17 C22orf23 ASTE1 ZNF474 AP1G1 PCNP STX12 DDIT4L TIGD4 MED10 OR10Q1 CPA5 DNHD1 GPR61 ADAM32 IL6R SH3PXD2A PRSS37 UPF3B
HOXC13 MIER2 PPP1CA SEC16A CCNL1 MLANA PSEN2 DNTTIP2 ZNF593 MMP1 ZNF208 DUSP9 PRPSAP1 TMEM54 RIPK3 GDF5 AK9 CNMD TRAM2 TYW3 ZNF623 USP39 FASTKD5 TMEM44 RTP2
GPR19 MIER3 PTPRG C4orf17 PITPNM3 SLC10A1 PM20D2 FABP3 HEMGN ABHD12B DGUOK OR10V1 REST MCM4 TRARG1 ALAS2 PSORS1C2 MLIP PPP1R2 TM7SF2 AP4M1 SLCO6A1 DTL GLTPD2 LRRC57
TBX2 SLFNL1 ZFP36L2 PRSS50 RNASE10 ZNF560 DENND10 LRRD1 SENP8 AZIN1 PLEKHM3 FCF1 COL4A4 BYSL TBX6 NIN PIK3C2A CD3G ABHD2 HERC6 NEU1 ONECUT2 ING3 DDN MYCT1
MFSD2B WNT3 TRIP13 COL6A6 EMC6 PPIP5K2 LRRC34 ASIC5 MRTFA RTL3 SMIM5 NDUFAF2 PTRH2 H3C15 RRAS GNAI3 PCLAF ME2 STPG3 TSPAN32 WDR74 CALR3 EXOSC1 CIB4 OS9
RALA TOR4A VPS29 LRRC8D ARPC3 HSD3B7 CUL5 KLHL34 DRC2 TBXT PIGB SPN RFC1 APOBR STX11 BRIP1 HEBP2 CYP2U1 SAMD12 ZNF146 PRPF18 VHL MOSPD2 CEP70 VCPKMT
SDHB ISLR2 CLDN23 TBC1D10C PRSS27 PHRF1 CCL4 ARHGEF7 GATAD1 FAM229B SHPK TMEM266 PCSK4 ATOH8 CCDC122 S100A13 ARL6 DHDH SLC33A2 RAMP1 ZNF341 BCL3 VKORC1 SMG8 IDH3A
CPNE8 SFT2D2 SSPN WFDC5 COPZ1 AVP C12orf56 LSM10 LMOD3 ARHGAP39 CD46 PLEKHN1 SELP DAXX PROK2 GOLGB1 KRCC1 GPR142 SYNPO SLC60A2 CPSF6 TVP23B HOXB13 MTCH1 ZNF3
MYBL1 MMP7 RCOR2 IBA57 CLINT1 LEFTY2 SLC25A32 CCDC97 TTF2 FAM117A IFT140 BLTP3A ARHGEF28 PAX4 CIMAP1D PTBP2 PER1 PGLYRP3 ZNF354B CRHR2 COG5 UTP18 ZNF804B GAS2L1 APOL6
PRKCE GC BACE2 DPY19L2 ZNF513 CPSF4L CPSF4 ADRA2B ASB14 EPS8L3 EPHA7 PMEPA1 ZBTB7A TEX28 TBC1D19 TMC4 MAPK1IP1L MGAT4A PLEKHM1 ZHX1 SLC46A2 GALR2 MED13L C10orf71 ARL6IP5
TFAM GRB2 ADGRV1 MYADM CDC73 FAM149B1 SPATA31G1 ST6GAL2 PIGF ADRA2A OR4N5 XKR5 DNAJA4 CXCL16 CDC25B REM1 TNFSF18 LPCAT1 PLAC8 KDM5D STK38 SFTPA1 PREX1 NEK7 PLAUR
H1-2 GRK1 TOX4 TOP2B MSH6 RAB12 GPR62 TFAP2D DPY19L1 MMD2 SNX6 SEMA3C TECPR2 NAGK ALOX12B CCDC117 MFSD12 IMPG1 EPHA6 UBE2A IGLON5 YIPF7 MAP3K10 TTC12 FBXL6
METTL9 CCDC8 MED31 PIGK WDR4 TMC1 SLC35C1 PATL2 TRAF4 PRRC2B TIMM23 PTPRJ GFRA3 NDC1 DOCK7 TAB3 CDCA7 TTC16 ATG16L1 LGALS12 SREBF2 TTLL10 EXOC3L1 ENDOU SLC15A4
XPNPEP1 PARPBP ZNF628 CADM2 MS4A5 KPNB1 GPSM3 RPS6KA2 SIM1 TFRC INSIG2 ACTL6A NALCN JPT1 PHF21B EXOC7 ATR MYLK3 CRY2 OR6F1 PSMA1 PSMD8 SPOCK3 LIN28B IFT43
UGGT2 DNAJC14 CHRNA1 HOXC6 PTPRH ADAMTS18 PLAAT5 TYSND1 TTPAL PRKAB1 SLC22A3 KLHL15 PDK4 VPS4B CCDC134 TMT1A KRT40 NGRN BIRC3 SNX13 KCNRG VIPR1 TTC36 NDUFAF7 IP6K2
MYL1 SH3BGRL RIC1 GRK4 SLC75A1 LENG1 FOXA3 RSAD2 MRPL9 TENT4B WFIKKN1 CDKL1 SH3RF1 PAK5 RBFOX2 CYTIP RNF170 ALG9 DNAH9 ESYT2 THPO DYM SPRY2 LHX6 GPRIN3
ARK2C PPIL1 MLLT3 RECQL4 RNF214 GIMAP4 EFHC1 MPV17L LGR5 RABGAP1L RAB3D LSG1 SCTR HARS2 PROM2 CDA SARAF ANKRD61 RCVRN TSTD2 GTSE1 FBXO41 ZNF142 ZNF512B EFHD2
ADGRG4 NUP133 RAD54L SNX29 ALDH1A3 PTK2B MSL3 MS4A13 ZNF558 WSB2 WARS2 MYO1H TUBB1 ZMYM2 PHF8 DAO OTOA P2RY14 OSGEPL1 RRP15 SLC35A4 VWC2L VGLL2 RPAP3 LIN7C
RNF121 LINGO2 MARS2 TSPOAP1 HNRNPC DEPDC7 HMCN1 KLHL29 LGI1 CLRN3 ZNF770 PPIH CCND1 KRT81 KCNJ4 HTT ABCC8 THADA GRIP1 EXOC3 LMF1 KNOP1 CFTR SNX10 BDP1
NRM PCDHGA2 PRDM5 TAS2R16 COX18 DCTN4 AQP1 ACTR1B CLPX CIB1 LIN52 EEF1AKMT2 CASC3 GTF3C2 ABHD14A WLS PPP1R9A GGA3 WDR20 MORN3 POU3F4 XTBD1 REV3L PLK3 CHD1L
MACO1 WDR64 MEP1A BTAF1 MRPL38 XIRP2 ACAP2 GTF3C1 LRRTM4 BATF2 CACTIN ESF1 AGO1 PREP ERICH6 GABPB2 CDH9 CTDP1 SERTAD2 DPH7 MYO9B CDC14A GPR33 PWWP2B GPR152
ZFAND5 CHIT1 BBS7 CRYBG2 CFAP107 ATP2B1 TANGO6 VAMP3 AARD RRM2 MRPS23 NCF4 ADH7 NEXN AP1AR ZAN GADL1 TTC23L AFM BCKDK FAM216A METTL23 PATJ LCLAT1 RAI1
DACH2 CTBP1 EEF1B2

Set: Nucleus of the lateral lemniscus, horizontal part
